Van Maldergem syndrome 2
Mus musculus, Alliance of Genome Resources disease annotations

A Van Malergem syndrome that has material basis in homozygous or compound heterozygous mutation in the FAT4 gene on chromosome 4q28.

Identifier: DOID:0080586
Synonyms: VMLDS2
Parent terms: is a Van Maldergem syndrome
Evidence codes: IEA electronic annotation

Associated genes (1):
- Fat4 (FAT atypical cadherin 4): implicated via orthology, IEA based on FAT4 (Hsa), ft (Dme)
